Disease: megacystis-microcolon-intestinal hypoperistalsis syndrome
Species: Homo sapiens
Database: GenCC gene-disease validity submissions
Identifier: MONDO:0007960

Genes (4):
- ACTG2 (actin gamma 2, smooth muscle): supportive (autosomal dominant, Orphanet) PMID:24676022
- LMOD1 (leiomodin 1): supportive (autosomal dominant, Orphanet) PMID:28292896
- MYLK (myosin light chain kinase): limited (autosomal recessive, Ambry Genetics); supportive (autosomal dominant, Orphanet) PMID:28602422
- MYH11 (myosin heavy chain 11): supportive (autosomal dominant, Orphanet) PMID:25407000
